# tff1

Organism: Homo sapiens
Source: Harmonizome dataset GeneRIF Biological Term Annotations
Set type: biological term
Association: gene-biological term associations from literature-supported statements describing functions of genes
Measurement: association by literature curation

trefoil factor 1. Members of the trefoil family are characterized by having at least one copy of the trefoil motif, a 40-amino acid domain that contains three conserved disulfides. They are stable secretory proteins expressed in gastrointestinal mucosa. Their functions are not defined, but they may protect the mucosa from insults, stabilize the mucus layer, and affect healing of the epithelium. This gene, which is expressed in the gastric mucosa, has also been studied because of its expression in human tumors. This gene and two other related trefoil family member genes are found in a cluster on chromosome 21. [provided by RefSeq, Jul 2008] (NCBI Entrez Gene Database, 7031)

Genes (27):
NFKB1, ZBTB35, FOXA1, MUC5AC, ESR2, CEBPB, NELFB, SP3, CA12, ESR1, CHTOP, GAST, GKN2, SP1, CTSE, KRAS, GKN1, CES2, APC, TFF2, PCMT1, PIEZO1, PDX1, MUC2, TFF3,
CDH1, TFF1
